Compound: SELFOTEL
Species: Homo sapiens
Database: Probes & Drugs

Targets (11):
- GRIN3B (glutamate ionotropic receptor NMDA type subunit 3B): biochemical pActivity 6.54
- GRIN2A (glutamate ionotropic receptor NMDA type subunit 2A): biochemical pActivity 6.54
- GRIN2C (glutamate ionotropic receptor NMDA type subunit 2C): biochemical pActivity 6.54
- GRIN1 (glutamate ionotropic receptor NMDA type subunit 1): biochemical pActivity 6.54
- GRIA4 (glutamate ionotropic receptor AMPA type subunit 4): biochemical pActivity 6.01
- GRIA1 (glutamate ionotropic receptor AMPA type subunit 1): biochemical pActivity 6.01
- GRIN2B (glutamate ionotropic receptor NMDA type subunit 2B): biochemical pActivity 6.54
- GRIN2D (glutamate ionotropic receptor NMDA type subunit 2D): biochemical pActivity 6.54
- GRIA2 (glutamate ionotropic receptor AMPA type subunit 2): biochemical pActivity 6.01
- GRIA3 (glutamate ionotropic receptor AMPA type subunit 3): biochemical pActivity 6.01
- GRIN3A (glutamate ionotropic receptor NMDA type subunit 3A): biochemical pActivity 6.54
